Organism: Homo sapiens
Source: Enrichr library Cancer Cell Line Encyclopedia
Set type: genes highly expressed in a cancer cell line relative to other lines
Resource: https://portals.broadinstitute.org/ccle/home

Genes (81):
PLEKHA8, DNAJC13, SLCO4C1, RNF144B, GRAMD2A, ELF5, SCARA3, ACHE, EEA1, DIPK2A, CNTN4, ARHGAP28, INHA, PLEKHG4B, FAT3, ATP6V1B1, ZNF460, PRSS35, IGF2BP2-AS1, MISO1, ZFYVE9, CLIC5, VGLL1, SEMA3D, CPZ,
ZFR, MTMR12, PXDNL, UPK1B, ABHD8, TMEM41A, RTN4RL1, GALNT17, GUCY1A2, LOC100652951, GAN, RHOBTB2, ZG16, ANKH, SNRPD3, PWWP3B, ICAM4, UPK2, OBSL1, LOC100505930, PARD6B, NSFL1C, CHRNB1, NXT1, PP14571,
TMEM25, LOC100506425, LMO3, PDGFD, DGCR11, SPRR3, WNT6, LOC401463, FAM110A, MVK, LOC152586, GDPD3, DDX53, LIPH, GJA5, STRN, SMIM5, FREM2, SULT1E1, LOC401442, KCNH7, FOXP2, GABRP, PSMF1, RGMA,
OTUD4, GABRA5, CLDN6, SCD5, SENP2, CLIC3

Gene list: ABC1 LUNG
